Disease: X-linked Ehlers-Danlos syndrome
Species: Homo sapiens
Database: GenCC gene-disease validity submissions
Identifier: MONDO:0010586

Genes (1):
- FLNA (filamin A): supportive (x-linked, Orphanet) PMID:27739212
